GO term: Norrin signaling pathway
Species: Sus scrofa
Database: Gene Ontology annotations
Description: The series of molecular signals initiated by binding of the cysteine knot protein Norrin to a Frizzled 4 (Fzd4) family receptor on the surface of the target cell and ending with a change in cell state.
Identifier: GO:0110135
Parent terms: is a cell surface receptor signaling pathway
Aspect: biological process
Evidence codes: IEA electronic annotation

Genes annotated directly (3):
- LRP5 (LDL receptor related protein 5): involved in, IEA
- ME3 (malic enzyme 3): involved in, IEA
- NDP (norrin cystine knot growth factor NDP): involved in, IEA
